# muscle cell of lateral transverse muscle 3

Organism: Drosophila melanogaster
Source: Alliance of Genome Resources curated wild-type expression

Any muscle cell (FBbt:00005074) that is part of some lateral transverse muscle 3 (FBbt:00059145).

Genes expressed here (3):
- ara (araucan): (embryonic stage 15, immunohistochemistry) PMID:21811416
- caup (caupolican): (embryonic stage 15, immunohistochemistry) PMID:21811416
- Poxm (Pox meso): (embryonic stage 16, in situ reporter) PMID:17942482

Further genes annotated to more specific terms (7):
ap, bon, Con, drl, htl, ko, Wnt5

Identifier: FBbt:00110268
Synonyms: LT3 muscle cell
Parent terms: is a lateral transverse muscle cell; part of lateral transverse muscle 3
Child terms with annotated genes: muscle cell of A1-7 lateral transverse muscle 3 (7)
